Organism: Homo sapiens
Source: Enrichr library TISSUES Curated 2025 (part 3 of 4)
Set type: genes or proteins expressed in a tissue or cell type
Resource: https://tissues.jensenlab.org/Search

Genes, continued:
MRRF, MRTFA, MRTFB, MRTO4, MS4A14, MS4A4A, MS4A6A, MS4A6E, MS4A7, MSANTD1, MSANTD4, MSH2, MSH4, MSL1, MSL2, MSL3, MSLN, MSMB, MSMO1, MSMP, MSN, MSR1, MSRA, MSRB2, MSRB3,
MSTO1, MSX2, MT1A, MT1E, MT1F, MT1G, MT1H, MT1X, MT2A, MTA1, MTA2, MTA3, MTARC1, MTARC2, MTBP, MTCH1, MTCH2, MTCL1, MTDH, MTERF2, MTFMT, MTFP1, MTFR1, MTFR1L, MTFR2,
MTG1, MTG2, MTHFD1, MTHFD1L, MTHFD2, MTHFD2L, MTHFR, MTHFSD, MTIF2, MTIF3, MTM1, MTMR1, MTMR10, MTMR11, MTMR12, MTMR14, MTMR2, MTMR3, MTMR4, MTMR6, MTMR9, MTOR, MTPAP, MTR, MTRES1,
MTREX, MTRR, MTSS1, MTSS2, MTTP, MTUS1, MTUS2, MTX1, MTX2, MUC1, MUC15, MUC19, MUC4, MUC6, MUCL1, MUCL3, MUSK, MVB12A, MVD, MVP, MXD3, MXRA8, MYADM, MYB, MYBBP1A,
MYBL2, MYBPC1, MYC, MYCBP, MYCBP2, MYCBPAP, MYCT1, MYD88, MYEF2, MYH10, MYH11, MYH14, MYH9, MYL1, MYL12A, MYL12B, MYL2, MYL4, MYL5, MYL6, MYL6B, MYL7, MYLK, MYNN, MYO18A,
MYO18B, MYO1B, MYO1D, MYO1E, MYO6, MYO7A, MYO7B, MYO9A, MYO9B, MYOCD, MYOF, MYOM3, MYORG, MYOT, MYOZ3, MYRIP, MYSM1, MYT1, MYT1L, MZB1, MZT2A, N4BP1, N4BP2L2, N4BP3, NAA10,
NAA15, NAA16, NAA20, NAA30, NAA38, NAA40, NAA60, NAA80, NAAA, NAALADL2, NAB1, NAB2, NACA, NACA2, NADK, NADK2, NADSYN1, NAE1, NAGA, NAGK, NAGLU, NAGPA, NAGS, NAIF1, NAIP,
NAMPT, NANOGNB, NANOS1, NANOS2, NANOS3, NANS, NAP1L1, NAP1L2, NAP1L4, NAPB, NAPG, NAPRT, NAPSA, NARS1, NARS2, NASP, NAT10, NAT8, NAT9, NAV1, NAV2, NAXD, NAXE, NBAS, NBEA,
NBPF1, NBPF11, NBPF15, NBPF3, NBPF4, NBR1, NCAM1, NCAM2, NCAPD2, NCAPG, NCAPG2, NCBP1, NCBP3, NCEH1, NCF1, NCK1, NCKAP1L, NCKAP5, NCKIPSD, NCLN, NCOA1, NCOA2, NCOA3, NCOA4, NCOA5,
NCOA6, NCOA7, NCOR1, NCOR2, NCS1, NCSTN, NDE1, NDN, NDNF, NDRG1, NDRG2, NDRG3, NDST2, NDUFA1, NDUFA10, NDUFA12, NDUFA13, NDUFA2, NDUFA3, NDUFA5, NDUFA7, NDUFA8, NDUFA9, NDUFAB1, NDUFAF1,
NDUFAF2, NDUFAF3, NDUFAF5, NDUFAF7, NDUFB1, NDUFB10, NDUFB11, NDUFB5, NDUFB6, NDUFB7, NDUFB9, NDUFC2, NDUFS1, NDUFS2, NDUFS3, NDUFS5, NDUFS6, NDUFS8, NDUFV1, NDUFV2, NDUFV3, NECAB3, NECAP2, NECTIN1, NECTIN2,
NECTIN4, NEDD1, NEDD4, NEDD4L, NEDD9, NEFH, NEGR1, NEIL1, NEIL2, NEK1, NEK10, NEK2, NEK3, NEK4, NEK5, NEK6, NEK7, NEK8, NEK9, NELFA, NELFB, NELFCD, NELFE, NEMF, NEMP1,
NEMP2, NENF, NEO1, NES, NETO2, NEU3, NEU4, NEURL1B, NEURL3, NEURL4, NEXN, NF1, NFAT5, NFATC2, NFATC2IP, NFATC4, NFIA, NFIB, NFIL3, NFIX, NFKB1, NFKB2, NFKBIA, NFKBIB, NFKBID,
NFRKB, NFS1, NFU1, NFX1, NFXL1, NFYA, NGEF, NGFR, NGRN, NHEJ1, NHERF1, NHERF2, NHLRC1, NHLRC2, NHLRC3, NHP2, NHS, NHSL1, NHSL3, NIBAN1, NIBAN2, NICN1, NID1, NID2, NIF3L1,
NIN, NINL, NIPBL, NIPSNAP1, NIPSNAP3A, NISCH, NIT1, NIT2, NKAP, NKD1, NKIRAS2, NKRF, NKTR, NKX2-1, NKX2-3, NKX2-5, NKX3-1, NKX6-1, NLGN4Y, NLN, NLRC4, NLRC5, NLRP2, NLRP4, NLRP5,
NLRP6, NMD3, NME5, NME6, NME9, NMNAT1, NMRAL1, NMRK1, NMRK2, NMT1, NMT2, NMU, NMUR1, NNMT, NNT, NOB1, NOC2L, NOC4L, NOD1, NOD2, NOG, NOL3, NOL8, NOL9, NOLC1,
NOMO1, NOMO2, NONO, NOP10, NOP14, NOP16, NOP2, NOP53, NOP56, NOP58, NOS1AP, NOSIP, NOSTRIN, NOTCH2NLB, NOTO, NOTUM, NOX4, NOX5, NOXO1, NOXRED1, NPAT, NPC1, NPC1L1, NPC2, NPEPL1,
NPEPPS, NPFF, NPHP3, NPHP4, NPIPB3, NPL, NPLOC4, NPM1, NPNT, NPPA, NPPB, NPPC, NPRL3, NPTN, NPY, NPY1R, NQO1, NQO2, NR0B2, NR1D1, NR1H2, NR1H3, NR1I2, NR1I3, NR2C1,
NR2C2, NR2F2, NR2F6, NR3C1, NR4A2, NR5A1, NR5A2, NR6A1, NRAS, NRBF2, NRBP2, NRCAM, NRDC, NRG1, NRG4, NRIP1, NRK, NRM, NRN1, NRP1, NRP2, NRROS, NSD2, NSD3, NSDHL,
NSF, NSFL1C, NSG1, NSG2, NSMCE1, NSMCE3, NSRP1, NSUN2, NSUN3, NSUN4, NSUN6, NSUN7, NT5C1B-RDH14, NT5C2, NT5C3A, NT5C3B, NT5DC1, NT5E, NTF4, NTHL1, NTMT1, NTN1, NUB1, NUBP2, NUBPL,
NUCB1, NUCB2, NUCKS1, NUDC, NUDCD2, NUDCD3, NUDT1, NUDT10, NUDT12, NUDT14, NUDT16, NUDT16L1, NUDT2, NUDT21, NUDT6, NUF2, NUFIP1, NUFIP2, NUMA1, NUMB, NUP107, NUP133, NUP153, NUP155, NUP160,
NUP188, NUP205, NUP210, NUP210L, NUP214, NUP35, NUP42, NUP43, NUP50, NUP54, NUP58, NUP62, NUP85, NUP88, NUP93, NUP98, NUPR1, NUS1, NUSAP1, NUTF2, NUTM1, NXF2, NXF2B, NXF3, NXN,
NXPH3, NXT2, OAS1, OAS2, OASL, OAT, OAZ3, OBI1, OCIAD1, OCIAD2, OCLN, ODAD1, ODAD2, ODAD3, ODAD4, ODAPH, ODF2, ODF2L, ODR4, OFD1, OGDH, OGDHL, OGFOD1, OGFR, OGFRL1,
OGN, OGT, OIT3, OLA1, OLFML1, OLFML2B, OLFML3, OLIG3, OMA1, OOSP2, OPA3, OPALIN, OPLAH, OPN3, OPTN, OR10A3, OR10A4, OR10AD1, OR10C1, OR10J1, OR10J5, OR10S1, OR11A1, OR12D3, OR13A1,
OR13C5, OR1C1, OR1E1, OR1J2, OR1J4, OR1K1, OR1Q1, OR2A12, OR2A14, OR2A5, OR2AG1, OR2AT4, OR2H1, OR2J3, OR2L2, OR2L3, OR2M3, OR2M4, OR2T2, OR2Z1, OR4C13, OR4D1, OR4D5, OR4F6, OR4K1,
OR4M1, OR4M2B, OR51E1, OR51E2, OR51G1, OR51S1, OR52D1, OR52E8, OR52H1, OR52I2, OR52K1, OR52N5, OR56A4, OR56B1, OR5A1, OR5A2, OR5B2, OR5C1, OR5H1, OR5H14, OR5K1, OR5L2, OR5T2, OR5V1, OR6B1,
OR6F1, OR6K2, OR6Q1, OR6V1, OR6X1, OR7A5, OR7C1, OR7D4, OR8B8, OR8D2, OR8G1, OR8J1, OR8K1, OR9A2, OR9A4, OR9K2, ORAI1, ORC3, ORC6, ORM1, ORM2, ORMDL2, ORMDL3, OS9, OSBP,
OSBP2, OSBPL11, OSBPL2, OSBPL3, OSBPL5, OSBPL6, OSBPL7, OSBPL8, OSBPL9, OSCAR, OSCP1, OSER1, OSGIN1, OSGIN2, OSR1, OSR2, OSTC, OSTF1, OSTM1, OTC, OTOA, OTOG, OTUB1, OTUD4, OTUD5,
OTUD6A, OTUD7B, OTULIN, OTULINL, OVCA2, OVGP1, OVOL2, OXCT2, OXGR1, OXR1, OXSR1, OXTR, P2RX2, P2RX4, P2RX7, P2RY12, P2RY14, P2RY4, P3H1, P4HA1, P4HA3, P4HB, PA2G4, PAAF1, PABIR1,
PABIR2, PABIR3, PABPC3, PABPC4, PABPC5, PABPN1, PABPN1L, PACRG, PACS1, PACS2, PACSIN2, PACSIN3, PADI2, PADI4, PADI6, PAF1, PAFAH1B1, PAFAH1B2, PAFAH2, PAH, PAICS, PAIP2, PAK1IP1, PAK4, PALB2,
PALD1, PALLD, PALM2AKAP2, PALM3, PALMD, PALS1, PALS2, PAMR1, PAN3, PANK2, PAOX, PAPLN, PAPOLA, PAPOLB, PAPSS2, PAQR3, PAQR7, PARD3, PARD3B, PARG, PARK7, PARM1, PARN, PARP1, PARP10,
PARP11, PARP12, PARP14, PARP15, PARP4, PARP8, PARP9, PARPBP, PARS2, PARVA, PARVG, PASD1, PATJ, PATL1, PAWR, PAX1, PAXBP1, PAXIP1, PAXX, PBK, PBLD, PBRM1, PBX2, PBX3, PBX4,
PBXIP1, PCBD1, PCBP1, PCBP2, PCCA, PCCB, PCDH1, PCDH12, PCDH15, PCDH20, PCDHA8, PCDHB11, PCDHB13, PCDHB16, PCDHB7, PCDHB8, PCDHGA11, PCDHGC3, PCF11, PCGF5, PCGF6, PCID2, PCIF1, PCK1, PCK2,
PCLAF, PCM1, PCMT1, PCMTD1, PCNA, PCNP, PCNT, PCNX4, PCP2, PCP4, PCSK4, PCSK5, PCTP, PCYOX1, PCYOX1L, PCYT1A, PCYT2, PDAP1, PDCD4, PDCD5, PDCD6, PDCD6IP, PDCD7, PDCL, PDCL3,
PDE11A, PDE12, PDE1B, PDE2A, PDE3A, PDE3B, PDE4D, PDE4DIP, PDE5A, PDE7A, PDE8A, PDE8B, PDE9A, PDGFB, PDGFC, PDGFD, PDHA1, PDHA2, PDHB, PDHX, PDIA2, PDIA3, PDIA4, PDIA5, PDIA6,
PDIK1L, PDILT, PDK2, PDK3, PDLIM1, PDLIM2, PDLIM3, PDLIM4, PDLIM5, PDLIM7, PDP2, PDPK1, PDPR, PDRG1, PDS5A, PDS5B, PDSS2, PDXDC1, PDXK, PDZD8, PDZK1, PDZRN3, PDZRN4, PEA15, PEAK1,
PEBP1, PECAM1, PECR, PEDS1, PEF1, PEG10, PEG3, PELI1, PELI2, PELI3, PELO, PELP1, PEMT, PEPD, PERP, PES1, PEX11A, PEX11B, PEX11G, PEX12, PEX13, PEX14, PEX19, PEX2, PEX3,
PEX5, PEX5L, PEX7, PFAS, PFDN1, PFDN2, PFDN4, PFDN5, PFDN6, PFKFB1, PFKFB2, PFKFB3, PFKFB4, PFKL, PFKM, PFKP, PFN1, PFN4, PGAM4, PGAP1, PGAP2, PGAP4, PGAP6, PGBD1, PGC,
PGGHG, PGK1, PGK2, PGLS, PGLYRP2, PGM1, PGM2, PGM2L1, PGM3, PGM5, PGRMC1, PGRMC2, PHACTR2, PHACTR4, PHAX, PHB1, PHB2, PHC2, PHC3, PHETA1, PHF1, PHF10, PHF12, PHF13, PHF14,
PHF19, PHF2, PHF20L1, PHF23, PHF3, PHF6, PHF7, PHGDH, PHIP, PHKA2, PHKB, PHKG1, PHKG2, PHLDB1, PHLDB2, PHLDB3, PHPT1, PHRF1, PHTF2, PHYH, PHYHD1, PHYHIPL, PHYKPL, PI4K2A, PI4K2B,
PI4KA, PI4KB, PIAS1, PIAS2, PIBF1, PICALM, PID1, PIDD1, PIEZO1, PIEZO2, PIF1, PIGA, PIGB, PIGF, PIGK, PIGL, PIGM, PIGN, PIGO, PIGP, PIGR, PIGT, PIGU, PIGY, PIH1D2,
PIK3AP1, PIK3C2A, PIK3C2B, PIK3C2G, PIK3C3, PIK3CG, PIK3IP1, PIKFYVE, PILRA, PILRB, PIM2, PIM3, PIN4, PINX1, PIP4K2C, PIP4P1, PIP4P2, PIP5K1B, PIPOX, PITHD1, PITPNA, PITPNB, PITPNC1, PITPNM1, PITPNM2,
PITPNM3, PITRM1, PITX1, PIWIL1, PIWIL2, PIWIL4, PJA2, PKD1L1, PKD1L3, PKD2L1, PKD2L2, PKDREJ, PKIG, PKLR, PKM, PKMYT1, PKN1, PKN2, PKN3, PKNOX1, PKP2, PKP4, PLA1A, PLA2G15, PLA2G1B,
PLA2G2A, PLA2G2D, PLA2G2F, PLA2G4C, PLA2G6, PLA2G7, PLAA, PLAAT1, PLAAT2, PLAAT3, PLAAT4, PLAAT5, PLAC8, PLAC9, PLAGL1, PLAGL2, PLAT, PLBD1, PLBD2, PLCB1, PLCB2, PLCB3, PLCD1, PLCD3, PLCE1,
PLCG1, PLCH1, PLCH2, PLCL2, PLD3, PLEC, PLEK2, PLEKHA1, PLEKHA4, PLEKHA5, PLEKHA7, PLEKHA8, PLEKHB2, PLEKHF2, PLEKHG2, PLEKHG3, PLEKHG4, PLEKHG5, PLEKHH3, PLEKHJ1, PLEKHM2, PLEKHM3, PLEKHN1, PLEKHO1, PLEKHO2,
PLG, PLGLB1, PLGLB2, PLGRKT, PLIN1, PLIN2, PLIN3, PLIN4, PLIN5, PLK4, PLLP, PLN, PLOD1, PLOD2, PLOD3, PLP2, PLPBP, PLPP1, PLPP2, PLPP5, PLPP6, PLPPR3, PLPPR5, PLS1, PLS3,
PLSCR1, PLSCR2, PLSCR4, PLTP, PLVAP, PLXDC1, PLXDC2, PLXNA2, PLXNA4, PLXNB1, PLXNB2, PLXND1, PM20D1, PM20D2, PMAIP1, PMCH, PMEPA1, PMFBP1, PML, PMM1, PMM2, PMP2, PMP22, PMPCA, PMPCB,
PMVK, PNCK, PNISR, PNKD, PNKP, PNLDC1, PNLIP, PNLIPRP1, PNMA1, PNMA2, PNMA3, PNN, PNO1, PNPLA2, PNPLA6, PNPLA7, PNPLA8, PNPO, PNRC2, POC1A, POC1B, POC5, PODN, PODNL1, PODXL,
POF1B, POFUT1, POFUT2, POFUT3, POFUT4, POGLUT1, POGLUT3, POGZ, POLDIP2, POLDIP3, POLE4, POLG2, POLGARF, POLK, POLL, POLM, POLR1A, POLR1B, POLR1G, POLR2A, POLR2B, POLR2C, POLR2F, POLR2K, POLR3C,
POLR3E, POLR3H, POLRMT, POM121, POMC, POMGNT1, POMT1, POMT2, POMZP3, PON1, PON2, PON3, POP5, POPDC1, POSTN, POT1, POTEE, POTEF, POU1F1, POU2F1, POU2F3, POU3F2, POU4F2, POU5F1B, POU5F2,
PP2D1, PPA1, PPA2, PPARA, PPARGC1A, PPBP, PPCS, PPEF1, PPFIA1, PPFIBP1, PPFIBP2, PPHLN1, PPIA, PPIB, PPID, PPIE, PPIF, PPIG, PPIH, PPIL3, PPIL4, PPIL6, PPIP5K1, PPIP5K2, PPL,
PPM1A, PPM1B, PPM1E, PPM1G, PPM1J, PPM1K, PPM1M, PPM1N, PPME1, PPP1CA, PPP1CC, PPP1R10, PPP1R12A, PPP1R12C, PPP1R13B, PPP1R13L, PPP1R14A, PPP1R14C, PPP1R15B, PPP1R18, PPP1R1A, PPP1R2, PPP1R21, PPP1R2B, PPP1R2C,
PPP1R35, PPP1R36, PPP1R3B, PPP1R3E, PPP1R3F, PPP1R3G, PPP1R42, PPP1R7, PPP1R8, PPP1R9B, PPP2CA, PPP2CB, PPP2R1A, PPP2R1B, PPP2R2A, PPP2R2B, PPP2R2C, PPP2R2D, PPP2R5A, PPP2R5C, PPP2R5E, PPP3CA, PPP3CB, PPP3CC, PPP3R2,
PPP4R1, PPP4R3A, PPP4R3C, PPP6C, PPP6R1, PPP6R2, PPP6R3, PPT1, PPY, PQBP1, PRAC1, PRAG1, PRAME, PRAP1, PRCC, PRCP, PRDM14, PRDM15, PRDM2, PRDM4, PRDM9, PRDX1, PRDX2, PRDX3, PRDX4,
PRDX5, PREB, PRELID1, PRELID2, PRELID3A, PRELP, PREPL, PREX1, PREX2, PRH1, PRH2, PRICKLE1, PRICKLE3, PRKAA1, PRKAB1, PRKAB2, PRKACB, PRKACG, PRKAG1, PRKAG2, PRKAR1A, PRKAR1B, PRKAR2A, PRKAR2B, PRKCA,
PRKCB, PRKCD, PRKCH, PRKCI, PRKCQ, PRKCSH, PRKCZ, PRKD1, PRKD2, PRKD3, PRKDC, PRKG1, PRKG2, PRKN, PRKRA, PRKRIP1, PRL, PRLR, PRM2, PRMT5, PRND, PRNP, PROB1, PROC, PROCA1,
PROCR, PROK1, PROK2, PROKR1, PROKR2, PRORP, PROS1, PROSER3, PROX1, PROZ, PRP4K, PRPF3, PRPF31, PRPF38A, PRPF38B, PRPF39, PRPF4, PRPF40A, PRPF40B, PRPF6, PRPF8, PRPH2, PRPS1L1, PRPS2, PRPSAP1,
PRPSAP2, PRR12, PRR14, PRR19, PRR5, PRR7, PRRC1, PRRC2A, PRRC2B, PRRC2C, PRRG4, PRRT2, PRSS12, PRSS16, PRSS22, PRSS3, PRSS36, PRSS37, PRSS38, PRSS50, PRSS54, PRSS57, PRSS58, PRSS8, PRUNE1,
PRUNE2, PRXL2A, PRXL2B, PSAPL1, PSD3, PSD4, PSEN2, PSG11, PSG3, PSG6, PSG7, PSIP1, PSMA1, PSMA2, PSMA3, PSMA4, PSMA5, PSMA6, PSMA7, PSMA8, PSMB10, PSMB3, PSMB4, PSMB5, PSMB7,
PSMB8, PSMB9, PSMC1, PSMC2, PSMC3, PSMC4, PSMC5, PSMC6, PSMD1, PSMD10, PSMD11, PSMD12, PSMD13, PSMD14, PSMD2, PSMD3, PSMD4, PSMD5, PSMD6, PSMD7, PSMD8, PSMD9, PSME1, PSME2, PSME3,
PSME3IP1, PSME4, PSMF1, PSMG3, PSPC1, PSTPIP2, PTBP1, PTBP3, PTCD1, PTCD3, PTCHD1, PTCRA, PTDSS2, PTEN, PTER, PTGDS, PTGER1, PTGES, PTGES2, PTGES3, PTGFR, PTGFRN, PTGIR, PTGR1, PTGR2,
PTGR3, PTH1R, PTHLH, PTK2B, PTK7, PTMA, PTMS, PTN, PTOV1, PTP4A1, PTP4A2, PTPDC1, PTPN11, PTPN12, PTPN13, PTPN18, PTPN2, PTPN21, PTPN23, PTPN3, PTPN6, PTPN9, PTPRA, PTPRC, PTPRCAP,
PTPRF, PTPRG, PTPRJ, PTPRK, PTPRN, PTPRN2, PTPRR, PTPRS, PTPRU, PTPRZ1, PTRH2, PTRHD1, PTS, PTTG1, PTTG1IP, PUDP, PUF60, PUM1, PUM2, PURA, PURB, PUS1, PUS10, PUS3, PUS7L,
PVR, PVRIG, PWP1, PWWP2A, PWWP3A, PWWP3B, PXDC1, PXDN, PXDNL, PXMP4, PXT1, PXYLP1, PYCARD, PYCR3, PYGB, PYGL, PYGO2, PYM1, PYROXD2, PYURF, PZP, QARS1, QDPR, QKI, QPCT,
QPRT, QRICH1, QRICH2, QRSL1, QSER1, QSOX2, QTGAL, QTRT2, R3HDM2, RAB10, RAB11FIP1, RAB11FIP3, RAB11FIP4, RAB11FIP5, RAB13, RAB14, RAB17, RAB18, RAB1B, RAB24, RAB25, RAB27A, RAB27B, RAB28, RAB29,
RAB2B, RAB33B, RAB34, RAB37, RAB39B, RAB3D, RAB3GAP1, RAB3GAP2, RAB3IL1, RAB3IP, RAB40C, RAB4B, RAB5B, RAB5C, RAB5IF, RAB6A, RAB7A, RAB8A, RAB8B, RAB9A, RABAC1, RABEP1, RABEP2, RABEPK, RABGAP1,
RABGEF1, RABGGTA, RABIF, RABL3, RABL6, RACK1, RAD17, RAD21, RAD23A, RAD23B, RAD50, RAD51, RAD51AP2, RAD52, RAD54L, RAD9A, RAD9B, RADIL, RAG1, RAG2, RAI14, RALB, RALGAPA1, RALGAPA2, RALGAPB,
RALGPS1, RALGPS2, RALY, RAMP2, RAN, RANBP1, RANBP10, RANBP17, RANBP2, RANBP3, RANBP3L, RANBP9, RANGRF, RAP1B, RAP1GAP, RAP1GAP2, RAP2A, RAP2C, RAPGEF1, RAPGEF2, RAPGEF4, RAPH1, RARB, RARRES2, RARS1,
RARS2, RASA3, RASA4, RASAL2, RASAL3, RASD1, RASGEF1C, RASGRP1, RASIP1, RASL12, RASSF3, RASSF4, RASSF6, RASSF8, RAVER1, RB1, RB1CC1, RBAK-RBAKDN, RBBP4, RBBP5, RBBP6, RBBP7, RBBP8, RBBP9, RBCK1,
RBFOX2, RBL1, RBL2, RBM10, RBM11, RBM12B, RBM14-RBM4, RBM15, RBM15B, RBM17, RBM19, RBM22, RBM25, RBM26, RBM27, RBM28, RBM3, RBM33, RBM34, RBM38, RBM39, RBM4, RBM44, RBM46, RBM48,
RBM5, RBM6, RBM7, RBM8A, RBMX, RBMX2, RBMXL1, RBMXL2, RBMXL3, RBMY1D, RBMY1F, RBMY1J, RBP1, RBP4, RBP5, RBP7, RBPJ, RBPMS2, RBSN, RBX1, RC3H1, RC3H2, RCAN1, RCAN2, RCAN3,
RCBTB1, RCBTB2, RCC1, RCC1L, RCE1, RCN1, RCN3, RCOR3, RCSD1, RDH11, RDH13, RDH16, RDH5, RDX, REC114, RECQL, RECQL4, RECQL5, REEP1, REEP4, REEP5, REEP6, REG1A, REG1B, REG3A,
REG3G, RELCH, RELL1, RELN, REM1, REM2, REP15, REPS1, REPS2, RER1, RERE, RESF1, RESP18, REST, RET, RETREG2, RETREG3, RETSAT, REV1, REV3L, REXO2, REXO4, REXO5, RFC2, RFC4,
RFC5, RFESD, RFFL, RFLNB, RFPL4B, RFTN1, RFWD3, RFX1, RFX2, RFX3, RFX4, RFX5, RFX6, RFX7, RFXAP, RGL2, RGL3, RGL4, RGMA, RGN, RGPD1, RGPD2, RGPD5, RGPD6, RGS1,
RGS10, RGS11, RGS18, RGS19, RGS22, RGS3, RGS5, RGS7, RGSL1, RHAG, RHBDD1, RHBDD2, RHBDF2, RHBDL2, RHBG, RHEB, RHEBL1, RHNO1, RHOBTB1, RHOF, RHOT1, RHOXF1, RHOXF2, RHPN2, RIBC1,
RIC1, RIC8A, RIC8B, RICTOR, RIDA, RIGI, RILPL1, RIMBP3, RIMKLA, RIMKLB, RIMS2, RIN2, RING1, RINT1, RIOX1, RIPK1, RIPK2, RIPOR1, RIPPLY3, RITA1, RLIM, RLN1, RLN2, RMDN1, RMDN2,
RMDN3, RMI1, RMI2, RMND1, RMND5A, RMP64, RNASE1, RNASE11, RNASE12, RNASE2, RNASE3, RNASE4, RNASE7, RNASEH1, RNASEH2A, RNASEH2B, RNASEK, RNASET2, RND2, RNF10, RNF11, RNF111, RNF113A, RNF113B, RNF114,
RNF115, RNF121, RNF122, RNF123, RNF125, RNF128, RNF130, RNF133, RNF135, RNF138, RNF139, RNF14, RNF141, RNF144A, RNF144B, RNF145, RNF146, RNF148, RNF167, RNF168, RNF169, RNF17, RNF170, RNF182, RNF185,
RNF186, RNF19A, RNF20, RNF207, RNF212, RNF213, RNF217, RNF31, RNF32, RNF38, RNF39, RNF4, RNF40, RNF44, RNF5, RNF6, RNFT1, RNFT2, RNMT, RNPC3, RNPEP, RNPEPL1, RNPS1, RO60, ROBO2,
ROBO4, ROCK1, ROCK2, ROGDI, ROPN1, ROPN1B, ROPN1L, RORA, RORC, RPA3, RPAP1, RPAP3, RPE, RPGRIP1L, RPIA, RPL10A, RPL10L, RPL11, RPL12, RPL13A, RPL14, RPL15, RPL18, RPL19, RPL21,
RPL22, RPL22L1, RPL23, RPL23A, RPL26, RPL27, RPL29, RPL3, RPL30, RPL31, RPL32, RPL34, RPL35, RPL35A, RPL36, RPL36A, RPL37, RPL37A, RPL38, RPL4, RPL41, RPL5, RPL6, RPL7, RPL7A,
RPL8, RPL9, RPLP0, RPLP1, RPLP2, RPN1, RPN2, RPP14, RPP21, RPP30, RPP38, RPRD1A, RPRD1B, RPRD2, RPS10, RPS11, RPS12, RPS13, RPS14, RPS15, RPS16, RPS17, RPS18, RPS19BP1, RPS2,
RPS20, RPS21, RPS23, RPS24, RPS25, RPS26, RPS27, RPS27L, RPS28, RPS3, RPS3A, RPS4X, RPS5, RPS6, RPS6KA1, RPS6KA3, RPS6KA4, RPS6KC1, RPS6KL1, RPS7, RPS8, RPS9, RPSA, RPTOR, RPUSD4,
RRAD, RRAGC, RRAS, RRAS2, RRBP1, RREB1, RRN3, RRP15, RRP1B, RRP36, RRP7A, RRP8, RSBN1, RSF1, RSL1D1, RSL24D1, RSPH1, RSPH10B, RSPH10B2, RSPH3, RSPH6A, RSPH9, RSPO2, RSPRY1, RSRC1,
RSRP1, RTCB, RTEL1, RTF2, RTKN, RTKN2, RTN1, RTN4, RTRAF, RTTN, RUBCN, RUBCNL, RUFY1, RUFY4, RUNDC1, RUNDC3A, RUNX1, RUVBL1, RUVBL2, RWDD1, RWDD3, RXFP4, RXRA, RXRB, RXYLT1,
RYK, RYR1, S100A10, S100A11, S100A12, S100A13, S100A14, S100A2, S100A4, S100A6, S100A8, S100A9, S100Z, S1PR3, S1PR4, S1PR5, SAA2, SAA4, SAAL1, SACK1A, SACK1F, SACK1G, SACK1H, SAE1, SAFB,
SAFB2, SALL1, SALL2, SAMD1, SAMD10, SAMD12, SAMD14, SAMD4B, SAMD9, SAMHD1, SAMM50, SAMSN1, SANBR, SAP130, SAP18, SAP30, SAP30BP, SAP30L, SAR1A, SAR1B, SARAF, SARDH, SARNP, SARS1, SART1,
SASH1, SASH3, SAT2, SATL1, SAXO1, SAXO4, SAXO6, SAYSD1, SBDS, SBF1, SBF2, SBNO2, SBSN, SC5D, SCAF1, SCAF11, SCAF4, SCAF8, SCAI, SCAMP1, SCAMP2, SCAMP3, SCAND3, SCAP, SCAPER,
SCARB1, SCARB2, SCARF1, SCARF2, SCCPDH, SCD, SCEL, SCFD1, SCFD2, SCG2, SCG3, SCG5, SCGB1A1, SCGB1D1, SCGB2A1, SCGB2A2, SCGN, SCLY, SCML1, SCML2, SCML4, SCN7A, SCN9A, SCNN1B, SCNN1D,
SCO1, SCO2, SCOC, SCPEP1, SCRIB, SCRN1, SCRN2, SCTR, SCUBE3, SCYL1, SCYL3, SDAD1, SDC1, SDC2, SDC4, SDCBP, SDCCAG8, SDE2, SDF2, SDF2L1, SDF4, SDHA, SDHAF3, SDHB, SDHC,
SDHD, SDK2, SDR39U1, SDR42E1, SDR9C7, SDSL, SEC11A, SEC11C, SEC13, SEC14L1, SEC14L2, SEC14L3, SEC14L4, SEC16A, SEC16B, SEC22B, SEC23A, SEC23B, SEC23IP, SEC24A, SEC24B, SEC24C, SEC24D, SEC31A, SEC31B,
SEC61A1, SEC61A2, SEC61B, SEC62, SEC63, SECISBP2, SECISBP2L, SECTM1, SEH1L, SEL1L, SEL1L2, SEL1L3, SELENBP1, SELENOH, SELENOK, SELENON, SELENOO, SELENOP, SELENOS, SELENOT, SELENOW, SEM1, SEMA3C, SEMA3D, SEMA4B,
SEMA4C, SEMA5B, SEMG1, SENP1, SENP2, SENP5, SENP6, SENP7, SEPHS1, SEPHS2, SEPSECS, SEPTIN1, SEPTIN10, SEPTIN11, SEPTIN12, SEPTIN14, SEPTIN2, SEPTIN4, SEPTIN6, SEPTIN7, SEPTIN8, SEPTIN9, SERAC1, SERBP1, SERF2,
SERGEF, SERHL2, SERINC1, SERINC2, SERINC3, SERP1, SERPINA1, SERPINA10, SERPINA3, SERPINA5, SERPINA6, SERPINA7, SERPINB3, SERPINB5, SERPINB6, SERPINB9, SERPINC1, SERPIND1, SERPINE2, SERPINF1, SERPINF2, SERPING1, SERPINH1, SERPINI2, SERTAD3,
SESN2, SET, SETD1A, SETD1B, SETD2, SETD3, SETD4, SETD7, SETD9, SETDB1, SETDB2, SETX, SF1, SF3A1, SF3A3, SF3B1, SF3B2, SF3B3, SF3B4, SF3B6, SFI1, SFMBT1, SFPQ, SFRP4, SFRP5,
SFSWAP, SFTPA2, SFXN1, SFXN5, SGCA, SGCB, SGCD, SGCE, SGF29, SGK3, SGMS1, SGMS2, SGO1, SGO2, SGPL1, SGPP1, SGPP2, SGSH, SGSM2, SGTA, SH2B1, SH2D3C, SH2D4A, SH2D6, SH3BGRL3

Set: ENDOCRINE GLAND
